NR1H3 (nuclear receptor subfamily 1 group H member 3)
Homo sapiens, ChEA3 tissue library, adipose

Content: genes co-expressed with the factor in samples of this tissue

Co-expressed genes (300):
ACY1, LGALS12, PDE1B, RXRG, KCNK7, SLC25A1, ALAS1, KLHL10, ASS1, TALDO1, CITED1, ACSF2, AOC2, GAS2L2, NSDHL, FNDC4, XPNPEP1, SLC2A6, FAM151A, HOXB6, PRSS50, MKNK2, ITIH1, RP11-573D15.1, FRMD8,
PCYT2, LETM1, BSCL2, EBP, RP11-234B24.6, KLHDC8B, UQCRFS1P1, GLYCTK, PKD2L1, AP3B2, RAC3, YARS2, ACAT2, ACSS2, FCRLB, MRPS16, AQP11, ATP5F1AP2, ALDH3B2, APOC1P1, ACAD8, SLC25A20, STARD7, FNDC11, CAMK1,
MPC2, ESRRA, HAVCR1, RP11-278L15.6, EIF4A1P4, RTL9, COX10, DDIT4L, DDX28, TMIGD2, STAR, PCCB, RP11-500M8.7, MIEF1, PEX19, STK32C, TST, HADHA, UGT1A4, PNPO, RP5-994D16.12, AFG3L2, LETM1P2, HSPA8P8, CLMN,
MVK, CLPB, SHBG, COQ9, PANK1, ASS1P9, UROS, CHP1, CTC-260F20.3, EEF1GP1, EI24, IZUMO4, POLR1E, MMAB, MTRNR2L4, TMX2, KRT79, MTFP1, FAR2, GRPEL1, TMEM53, ADISSP, SCAMP5, ABHD15, RRP9,
HOMEZ, FASTKD5, PRKAR2A, MTRNR2L5, HACL2, RP11-261C10.8, BBOX1, ISOC2, RPS2P32, AMBRA1, PLCXD1, MCRIP2, HADHB, GSTZ1, ZBTB42, SARS2, SNTA1, FITM2, EARS2, ACADS, OXSM, UQCC1, MRPL37, POLD2, MVD,
GLRX2, FCRLA, CHIAP2, ANKRD9, CIDECP1, MOGAT1, THEM6, ATP5PB, ALDOA, ECSIT, RP11-231P20.6, HACD1, MRM3, UNC13B, PCK1, APRT, DDX49, LARS2, CIMAP1C, MRPL30, SLC25A13, ABHD14A, FLVCR2, CYCSP45, TRAP1,
PDSS1, LRRN4CL, IFI27L1, C14orf180, MRPS27, MRPL44, FASTKD4, MRAP, LPCAT3, UFSP1, ZNF3, VPS37D, COA3, POMGNT1, SYN2, SLC9A6, C1orf53, DNAJA3, TMEM135, PHB1, SLC25A52, BEST1, ETFA, SDHB, MARS2,
RAB19, TARS2, RP11-395P16.1, MCCC2, CIAPIN1, TLCD1, GBE1, RP11-889L3.4, MRPS11, SLC66A2, C1QBP, MRPS18A, NECAP1, PLCD1, GUCD1, ACAA2, RP11-613M10.8, C19orf67, COQ2, GPER1, RP11-1012A1.4, NOTO, AC007325.4, DUS2, SSTR3,
TTC38, CYC1, ETFDH, TIMM22, ACLY, GCAT, TMX2P1, DDO, LRBA, RP11-382M14.1, PREB, SCO2, PRADC1, HMGCL, ZNF672, FBXO46, HYAL3, NFS1, CASP7, PDSS2, CCDC85B, UQCRFS1, EIPR1, SIL1, RP4-765C7.2,
ACOT8, C19orf12, VANGL1, TAS1R3, TWF2, VPS25, TOMM40L, CASTOR1, PYCR3, HSPA8P1, KLHL25, DOLK, RPP25L, APEH, SLC67A2, TMEM164, ABCC11, AGT, IDI1, RP5-862K6.4, ACOT2, RP11-371A22.1, MRO, RPL39P5, TRIM35,
CLTCL1, ARMC6, SLC39A9, JMJD4, TRPM1, STEEP1, GAMT, RP11-61N20.3, RP11-405L18.4, RIMS4, MPDU1, SUOX, MRPS36P1, TOMM5, CDK5, VDAC2, SLC27A3, ANKRD13B, ALDH1B1, SRMS, NECAB3, AP5S1, KLHL18, HOXB8, ZMAT5,
RAP1GDS1, POR, DLAT, LLFOS-48D6.2, COA4, OXA1L, C1orf50, HSPA8P9, RP11-343H5.4, ZNHIT1, PPIHP1, HSPA8P5, DCTN4, AQP3, CPT2, RP11-651P23.4, SMPD2, ALG9, H3C4, PARS2, HSD17B10, RTN4IP1, APMAP, OSBPL11, AL021546.6
